# ZMAT3 (zinc finger matrin-type 3)

Organism: Homo sapiens
Source: TransmiR v3, ChIP-seq

Level 1: binding at a predicted promoter (30):
hsa-mir-10396a hsa-mir-12136 hsa-mir-1227 hsa-mir-1301 hsa-mir-1302-10 hsa-mir-1302-3 hsa-mir-153-1 hsa-mir-2467 hsa-mir-2682 hsa-mir-26a-1 hsa-mir-3180-4 hsa-mir-340 hsa-mir-3648-2 hsa-mir-4440 hsa-mir-4441 hsa-mir-4485 hsa-mir-4503 hsa-mir-4520-2 hsa-mir-4793 hsa-mir-486-1 hsa-mir-558 hsa-mir-5704 hsa-mir-626 hsa-mir-6728 hsa-mir-6752
hsa-mir-6789 hsa-mir-6835 hsa-mir-6859-2 hsa-mir-7-3 hsa-mir-7161

Level 2: binding at a promoter supported by high-throughput data (28):
- hsa-mir-4448
- hsa-mir-1226
- hsa-mir-5000
- hsa-mir-3680-1
- hsa-mir-1253
- hsa-mir-4774
- hsa-mir-1278
- hsa-mir-4727
- hsa-mir-6512
- hsa-mir-6809
- hsa-mir-579
- hsa-mir-762
- hsa-mir-4519
- hsa-mir-6859-3
- hsa-mir-3651
- hsa-mir-6516
- hsa-mir-4786
- hsa-mir-877
- hsa-mir-7111
- hsa-mir-499a
- hsa-mir-2909
- hsa-mir-562
- hsa-mir-586
- hsa-mir-5001
- hsa-mir-6511b-2
- hsa-mir-591
- hsa-mir-6866
- hsa-mir-6070
